abolished protein localization to nucleus during nitrogen starvation
Schizosaccharomyces pombe, PomBase single-locus phenotype annotations

A cell phenotype in which the localization of a protein to the nucleus is abolished when the cell is subject to nitrogen starvation.

Identifier: FYPO:0004462
Synonyms: abolished protein localisation to nucleus during nitrogen starvation; abolished protein localization to nucleus during nitrogen depletion; abolished protein localization to nucleus during nitrogen deprivation; protein localization to nucleus abolished during nitrogen starvation
Parent terms: is a abolished protein localization to nucleus

Genes whose perturbation gives this phenotype (2):
- ssp2 (AMP-activated serine/threonine-protein kinase catalytic subunit Ssp2): ssp2-T189A (amino_acid_mutation, Not assayed or wild type, microscopy) PMID:22375066
- ssp1 (calcium/calmodulin-dependent (CaMKK) protein kinase Ssp1): ssp1delta (deletion, microscopy) PMID:22375066
